SDAD1
Homo sapiens, miEAA, NPInter mature

microRNAs (11):
- hsa-miR-129-5p
- hsa-miR-744-3p
- hsa-miR-4319
- hsa-miR-125b-5p
- hsa-miR-200c-3p
- hsa-miR-296-3p
- hsa-miR-186-3p
- hsa-miR-125a-3p
- hsa-miR-330-3p
- hsa-miR-431-5p
- hsa-miR-140-3p
